# Behavior

Organism: Homo sapiens
Source: Enrichr library PhenGenI Association 2021
Set type: genes mapped to variants associated with a trait
Resource: https://www.ncbi.nlm.nih.gov/gap/phegeni

Genes (48):
- PARP8 (poly(ADP-ribose) polymerase family member 8)
- TOMM22P6 (TOMM22 pseudogene 6)
- OTOL1 (otolin 1)
- TCIM (transcriptional and immune response regulator)
- GRIK1 (glutamate ionotropic receptor kainate type subunit 1)
- CHCHD2P9 (coiled-coil-helix-coiled-coil-helix domain containing 2 pseudogene 9)
- NAMA (non-protein coding RNA, associated with MAP kinase pathway and growth arrest)
- CCDC91 (coiled-coil domain containing 91)
- CNTNAP4 (contactin associated protein family member 4)
- CRBN (cereblon)
- INTS10 (integrator complex subunit 10)
- MTA3 (metastasis associated 1 family member 3)
- MBOAT1 (membrane bound glycerophospholipid O-acyltransferase 1)
- PSMA7P1 (proteasome subunit alpha 7 pseudogene 1)
- SPATA13 (spermatogenesis associated 13)
- OXER1 (oxoeicosanoid receptor 1)
- DMRT2 (doublesex and mab-3 related transcription factor 2)
- IL16 (interleukin 16)
- LRRC7 (leucine rich repeat containing 7)
- DNAJB6 (DnaJ heat shock protein family (Hsp40) member B6)
- AASDHPPT (aminoadipate-semialdehyde dehydrogenase-phosphopantetheinyl transferase)
- RDH10 (retinol dehydrogenase 10)
- LPL (lipoprotein lipase)
- ZNF423 (zinc finger protein 423)
- LYPLAL1 (lysophospholipase like 1)
- NOS1 (nitric oxide synthase 1)
- RPS10P12 (ribosomal protein S10 pseudogene 12)
- PTPRN2 (protein tyrosine phosphatase receptor type N2)
- TAFA3 (TAFA chemokine like family member 3)
- ZMAT4 (zinc finger matrin-type 4)
- KRT18P24 (keratin 18 pseudogene 24)
- SUMF1 (sulfatase modifying factor 1)
- STAU2-AS1 (STAU2 antisense RNA 1)
- TRQ-CTG1-3 (tRNA-Gln (anticodon CTG) 1-3)
- PTHLH (parathyroid hormone like hormone)
- GUCY1A2 (guanylate cyclase 1 soluble subunit alpha 2)
- TJP1 (tight junction protein 1)
- ZNF805 (zinc finger protein 805)
- MIR548A1 (microRNA 548a-1)
- TGFB2 (transforming growth factor beta 2)
- ERCC6L2-AS1 (ERCC6L2 antisense RNA 1)
- LOC643542
- RPL39P8 (ribosomal protein L39 pseudogene 8)
- MIR4719 (microRNA 4719)
- NSMCE3 (NSE3 component of SMC5/6 complex)
- MEIS2 (Meis homeobox 2)
- TXNP2 (thioredoxin pseudogene 2)
- SLCO3A1 (solute carrier organic anion transporter family member 3A1)
